Organism: Homo sapiens
Source: ScType database
Tissue: Hippocampus

Expressed markers (14):
DCN APELA FIBCD1 DLK1 C1QL3 RGS14 SYT1 GRIN2A SATB2 DIO3 LEFTY1 GPR101 ARHGAP36 GPC3

Cell type: CA1-ventr Principal, Hippocampus
